Pathway: putrescine biosynthesis I
Species: Mus musculus
Database: MouseCyc, ConsensusPathDB

Genes (1):
- Agmat (agmatinase)
